# Elevated expression in Loop of henle epithelial cells (cell type) (part 2 of 2)

Organism: Homo sapiens
Source: Human Protein Atlas

Genes, continued:
- MRM1: (cell type enhanced, 4.9 nCPM)
- MRM2: (cell type enhanced, 7.8 nCPM)
- MRNIP: (cell type enhanced, 31.7 nCPM)
- MROH6 (maestro heat like repeat family member 6): (cell type enhanced, 3.1 nCPM)
- MRPL45: (cell type enhanced, 27.2 nCPM)
- MRPS12: (cell type enhanced, 7.6 nCPM)
- MRPS18B: (cell type enhanced, 17.4 nCPM)
- MRPS6: (cell type enhanced, 485.4 nCPM)
- MTARC1 (mitochondrial amidoxime reducing component 1): (cell type enhanced, 17.5 nCPM)
- MTMR10: (cell type enhanced, 130.7 nCPM)
- MTMR9: (cell type enhanced, 31.0 nCPM)
- MUC4: (cell type enhanced, 4.9 nCPM)
- MUC6: (cell type enhanced, 8.6 nCPM)
- MUTYH: (cell type enhanced, 8.5 nCPM)
- MYO19 (myosin XIX): (cell type enhanced, 65.5 nCPM)
- MYO3B: (cell type enhanced, 318.9 nCPM)
- MYO9A: (cell type enhanced, 761.8 nCPM)
- MYRFL: (cell type enhanced, 69.6 nCPM)
- NAGLU: (group enriched, 17.3 nCPM)
- NAIP: (cell type enhanced, 133.1 nCPM)
- NANOG: (cell type enhanced, 2.1 nCPM)
- NAPEPLD: (cell type enhanced, 145.9 nCPM)
- NBPF19: (cell type enhanced, 29.9 nCPM)
- NDUFS1 (NADH:ubiquinone oxidoreductase core subunit S1): (cell type enhanced, 96.2 nCPM)
- NECAP1: (cell type enhanced, 11.8 nCPM)
- NEK10: (cell type enhanced, 305.2 nCPM)
- NELL1: (cell type enhanced, 241.5 nCPM)
- NEU1: (cell type enhanced, 9.7 nCPM)
- NFKBIL1: (cell type enhanced, 8.3 nCPM)
- NHS: (cell type enhanced, 588.4 nCPM)
- NINL: (cell type enhanced, 199.2 nCPM)
- NIPA1: (cell type enhanced, 43.3 nCPM)
- NLRP14: (cell type enhanced, 4.0 nCPM)
- NLRP7: (cell type enhanced, 1.3 nCPM)
- NMNAT1: (cell type enhanced, 52.2 nCPM)
- NOBOX: (cell type enhanced, 2.2 nCPM)
- NOMO1: (cell type enhanced, 17.8 nCPM)
- NOMO3: (cell type enhanced, 9.7 nCPM)
- NOX5: (cell type enhanced, 4.0 nCPM)
- NPIPA5: (cell type enhanced, 2.4 nCPM)
- NPIPA8: (cell type enhanced, 2.3 nCPM)
- NPIPB12: (group enriched, 2.5 nCPM)
- NPIPB13: (cell type enhanced, 15.5 nCPM)
- NPIPB3: (cell type enhanced, 5.2 nCPM)
- NPIPB5: (group enriched, 54.5 nCPM)
- NR1H4: (cell type enhanced, 82.8 nCPM)
- NRK: (cell type enhanced, 130.5 nCPM)
- NRL: (cell type enhanced, 10.2 nCPM)
- NRM: (cell type enhanced, 1.0 nCPM)
- NSF: (cell type enhanced, 123.5 nCPM)
- NTN4: (cell type enhanced, 404.9 nCPM)
- NUDT4B: (cell type enhanced, 4.1 nCPM)
- NUP160: (cell type enhanced, 74.8 nCPM)
- OCLN: (cell type enhanced, 95.8 nCPM)
- OGDHL: (cell type enhanced, 50.9 nCPM)
- ORAI1: (cell type enhanced, 2.4 nCPM)
- OSBPL3: (cell type enhanced, 471.4 nCPM)
- OTUD1: (cell type enhanced, 6.4 nCPM)
- OXR1: (cell type enhanced, 1092.6 nCPM)
- P3H2: (cell type enhanced, 583.4 nCPM)
- PADI1: (cell type enhanced, 2.5 nCPM)
- PALM3: (group enriched, 21.3 nCPM)
- PANK4: (cell type enhanced, 4.3 nCPM)
- PAOX: (group enriched, 5.1 nCPM)
- PAPPA2: (cell type enhanced, 348.5 nCPM)
- PAQR5: (cell type enhanced, 208.1 nCPM)
- PARN: (cell type enhanced, 87.0 nCPM)
- PAX2 (paired box 2): (cell type enhanced, 340.7 nCPM)
- PAX8: (cell type enhanced, 1370.5 nCPM)
- PBX2: (cell type enhanced, 16.2 nCPM)
- PCGF2: (cell type enhanced, 16.7 nCPM)
- PDCD6: (cell type enhanced, 46.5 nCPM)
- PDE1A: (cell type enhanced, 1112.0 nCPM)
- PDE4DIP: (cell type enhanced, 305.2 nCPM)
- PDE9A: (cell type enhanced, 197.6 nCPM)
- PDXDC1: (cell type enhanced, 168.2 nCPM)
- PDZD9: (cell type enhanced, 3.1 nCPM)
- PDZK1: (cell type enhanced, 50.1 nCPM)
- PEX26: (cell type enhanced, 28.7 nCPM)
- PFDN5: (cell type enhanced, 39.2 nCPM)
- PGGHG: (cell type enhanced, 53.4 nCPM)
- PHRF1 (PHD and ring finger domains 1): (cell type enhanced, 23.2 nCPM)
- PIGW: (cell type enhanced, 2.0 nCPM)
- PILRB: (cell type enhanced, 68.2 nCPM)
- PIP4K2B: (cell type enhanced, 31.3 nCPM)
- PITPNM2: (cell type enhanced, 173.5 nCPM)
- PKHD1: (cell type enhanced, 2248.0 nCPM)
- PKP4 (plakophilin 4): (cell type enhanced, 1143.2 nCPM)
- PLCB1: (cell type enhanced, 1861.2 nCPM)
- PLCG2: (cell type enhanced, 91.7 nCPM)
- PLCL1: (cell type enhanced, 1132.6 nCPM)
- PLEKHG3: (cell type enhanced, 86.1 nCPM)
- PLEKHH2: (cell type enhanced, 204.9 nCPM)
- PLEKHM1: (cell type enhanced, 26.9 nCPM)
- PLGLB1: (cell type enhanced, 13.2 nCPM)
- PLPPR1: (cell type enhanced, 96.4 nCPM)
- POLA2: (cell type enhanced, 7.3 nCPM)
- POLN (DNA polymerase nu): (cell type enhanced, 25.0 nCPM)
- POLR2A: (cell type enhanced, 71.4 nCPM)
- POLR3E: (cell type enhanced, 18.8 nCPM)
- POU3F3: (cell type enhanced, 71.1 nCPM)
- POU5F1: (cell type enhanced, 70.1 nCPM)
- PPARGC1A: (cell type enhanced, 581.3 nCPM)
- PPM1B: (cell type enhanced, 101.2 nCPM)
- PPP1R3B: (cell type enhanced, 22.2 nCPM)
- PPP2R3A: (cell type enhanced, 560.9 nCPM)
- PPP2R3B: (cell type enhanced, 12.8 nCPM)
- PRAG1: (cell type enhanced, 34.0 nCPM)
- PRDM16: (cell type enhanced, 247.3 nCPM)
- PRIMA1: (cell type enhanced, 5.7 nCPM)
- PRKACA: (cell type enhanced, 16.5 nCPM)
- PRKAG1: (cell type enhanced, 26.3 nCPM)
- PRKCQ: (cell type enhanced, 164.3 nCPM)
- PRKD1: (cell type enhanced, 765.5 nCPM)
- PRKX: (cell type enhanced, 309.5 nCPM)
- PROSER2: (cell type enhanced, 102.6 nCPM)
- PRR3: (cell type enhanced, 12.7 nCPM)
- PSEN2: (cell type enhanced, 5.6 nCPM)
- PTEN: (cell type enhanced, 171.9 nCPM)
- PTGER3 (prostaglandin E receptor 3): (cell type enhanced, 525.2 nCPM)
- PTGFR: (cell type enhanced, 79.3 nCPM)
- PTH1R: (cell type enhanced, 236.9 nCPM)
- PTH2R: (group enriched, 931.4 nCPM)
- PTP4A1 (protein tyrosine phosphatase 4A1): (cell type enhanced, 26.9 nCPM)
- PTPA: (cell type enhanced, 28.7 nCPM)
- PTPN14: (cell type enhanced, 565.3 nCPM)
- PTPN3: (cell type enhanced, 227.2 nCPM)
- PTPN9: (cell type enhanced, 105.1 nCPM)
- PTPRK: (cell type enhanced, 371.3 nCPM)
- PYCR3: (cell type enhanced, 2.5 nCPM)
- PYURF: (group enriched, 6.8 nCPM)
- QRICH1 (glutamine rich 1): (cell type enhanced, 62.0 nCPM)
- RAB13: (cell type enhanced, 16.5 nCPM)
- RAB9B: (group enriched, 1.1 nCPM)
- RAG1: (cell type enhanced, 8.2 nCPM)
- RANBP3L: (cell type enhanced, 357.8 nCPM)
- RAP1GAP: (cell type enhanced, 128.9 nCPM)
- RAPGEF3: (cell type enhanced, 102.3 nCPM)
- RASAL1: (cell type enhanced, 40.6 nCPM)
- RASSF7: (cell type enhanced, 44.5 nCPM)
- RBAK-RBAKDN: (group enriched, 49.2 nCPM)
- RBSN (rabenosyn, RAB effector): (cell type enhanced, 24.2 nCPM)
- RCAN1: (cell type enhanced, 41.1 nCPM)
- RDH13: (group enriched, 35.3 nCPM)
- RDH8: (cell type enhanced, 51.9 nCPM)
- RFX1: (cell type enhanced, 30.6 nCPM)
- RGL2: (cell type enhanced, 20.8 nCPM)
- RGL3: (cell type enhanced, 182.6 nCPM)
- RHEX: (cell type enhanced, 312.3 nCPM)
- RHOA: (cell type enhanced, 78.0 nCPM)
- RIGI: (cell type enhanced, 32.9 nCPM)
- RILP: (cell type enhanced, 5.5 nCPM)
- RIPOR3: (cell type enhanced, 212.7 nCPM)
- RNASE10: (cell type enhanced, 4.6 nCPM)
- RNASEH1: (cell type enhanced, 3.8 nCPM)
- RNF187: (cell type enhanced, 10.3 nCPM)
- RNF212: (cell type enhanced, 41.6 nCPM)
- RNF229 (ring finger protein 229): (cell type enhanced, 6.7 nCPM)
- RNF43 (ring finger protein 43): (cell type enhanced, 70.2 nCPM)
- RNF5: (cell type enhanced, 8.9 nCPM)
- RP1: (cell type enhanced, 330.2 nCPM)
- RPH3AL: (cell type enhanced, 62.7 nCPM)
- RPS6KA1: (cell type enhanced, 19.3 nCPM)
- RRN3: (cell type enhanced, 26.2 nCPM)
- RXRB: (cell type enhanced, 10.9 nCPM)
- SACK1H: (group enriched, 11.0 nCPM)
- SALL1 (spalt like transcription factor 1): (cell type enhanced, 54.4 nCPM)
- SAMD1: (cell type enhanced, 7.8 nCPM)
- SAP25: (cell type enhanced, 6.4 nCPM)
- SCAMP3: (cell type enhanced, 16.3 nCPM)
- SCAND3: (cell type enhanced, 3.9 nCPM)
- SCARF1 (scavenger receptor class F member 1): (cell type enhanced, 9.8 nCPM)
- SCIN: (cell type enhanced, 170.6 nCPM)
- SCRIB: (cell type enhanced, 13.7 nCPM)
- SCTR: (cell type enhanced, 137.8 nCPM)
- SDCCAG8: (cell type enhanced, 204.3 nCPM)
- SDHA (succinate dehydrogenase complex flavoprotein subunit A): (cell type enhanced, 63.2 nCPM)
- SEC14L6: (cell type enhanced, 21.2 nCPM)
- SERPINA6 (serpin family A member 6): (cell type enhanced, 7.6 nCPM)
- SERTAD4: (cell type enhanced, 5.3 nCPM)
- SESN2: (cell type enhanced, 9.9 nCPM)
- SETBP1: (cell type enhanced, 698.1 nCPM)
- SGK2: (cell type enhanced, 66.0 nCPM)
- SGPL1: (cell type enhanced, 84.9 nCPM)
- SGPP1: (cell type enhanced, 46.3 nCPM)
- SH3BGR: (cell type enhanced, 11.3 nCPM)
- SH3GL3: (cell type enhanced, 328.4 nCPM)
- SHISA3 (shisa family member 3): (cell type enhanced, 12.8 nCPM)
- SHISA9: (cell type enhanced, 166.1 nCPM)
- SIAH3: (cell type enhanced, 40.2 nCPM)
- SIM1: (cell type enhanced, 285.8 nCPM)
- SIM2: (cell type enhanced, 357.3 nCPM)
- SKAP1: (cell type enhanced, 348.0 nCPM)
- SLC12A1: (cell type enriched, 3067.8 nCPM)
- SLC12A7: (cell type enhanced, 19.4 nCPM)
- SLC16A12: (group enriched, 504.3 nCPM)
- SLC16A5: (cell type enhanced, 99.3 nCPM)
- SLC22A2: (cell type enhanced, 38.6 nCPM)
- SLC25A26: (cell type enhanced, 72.7 nCPM)
- SLC25A32: (cell type enhanced, 22.0 nCPM)
- SLC25A48: (cell type enhanced, 53.1 nCPM)
- SLC2A6: (cell type enhanced, 4.0 nCPM)
- SLC37A4: (cell type enhanced, 7.5 nCPM)
- SLC38A11 (solute carrier family 38 member 11): (cell type enhanced, 145.9 nCPM)
- SLC3A1: (cell type enhanced, 122.6 nCPM)
- SLC43A2: (cell type enhanced, 143.7 nCPM)
- SLC45A2: (cell type enhanced, 7.6 nCPM)
- SLC4A11: (cell type enhanced, 46.6 nCPM)
- SLC4A7: (cell type enhanced, 613.9 nCPM)
- SLC5A8: (cell type enhanced, 10.0 nCPM)
- SLC6A12: (cell type enhanced, 63.2 nCPM)
- SLC9A3: (group enriched, 135.2 nCPM)
- SLCO4C1: (cell type enhanced, 107.3 nCPM)
- SMARCC2: (cell type enhanced, 55.8 nCPM)
- SMCR8: (cell type enhanced, 6.8 nCPM)
- SMIM10L1 (small integral membrane protein 10 like 1): (cell type enhanced, 6.5 nCPM)
- SMIM17 (small integral membrane protein 17): (cell type enhanced, 1.2 nCPM)
- SMTNL2 (smoothelin like 2): (cell type enhanced, 51.6 nCPM)
- SNRK: (cell type enhanced, 274.5 nCPM)
- SNX14: (cell type enhanced, 95.8 nCPM)
- SOCS5 (suppressor of cytokine signaling 5): (group enriched, 45.4 nCPM)
- SOSTDC1 (sclerostin domain containing 1): (cell type enhanced, 3.7 nCPM)
- SPACA5: (cell type enhanced, 1.1 nCPM)
- SPICE1: (cell type enhanced, 41.9 nCPM)
- SPIN4: (cell type enhanced, 2.3 nCPM)
- SPNS1: (cell type enhanced, 13.7 nCPM)
- SPOUT1: (cell type enhanced, 5.3 nCPM)
- SRD5A3: (cell type enhanced, 5.7 nCPM)
- SRSF1: (cell type enhanced, 8.6 nCPM)
- SRSF6: (cell type enhanced, 43.4 nCPM)
- SSC4D: (cell type enhanced, 21.0 nCPM)
- SSTR2: (cell type enhanced, 2.7 nCPM)
- STARD8: (cell type enhanced, 28.0 nCPM)
- STK32B: (cell type enhanced, 298.7 nCPM)
- STN1: (cell type enhanced, 18.3 nCPM)
- STPG2 (sperm tail PG-rich repeat containing 2): (cell type enhanced, 422.3 nCPM)
- STUM: (cell type enhanced, 30.9 nCPM)
- STXBP4: (cell type enhanced, 201.0 nCPM)
- SULT1A1: (cell type enhanced, 30.5 nCPM)
- SULT1C2: (cell type enhanced, 193.1 nCPM)
- SULT1C3: (cell type enhanced, 5.2 nCPM)
- SURF4: (cell type enhanced, 28.2 nCPM)
- SURF6: (cell type enhanced, 10.0 nCPM)
- SUSD4: (cell type enhanced, 145.9 nCPM)
- SVOPL: (cell type enhanced, 63.3 nCPM)
- SYNCRIP: (cell type enhanced, 44.4 nCPM)
- SYNJ2BP-COX16 (SYNJ2BP-COX16 readthrough): (cell type enhanced, 3.1 nCPM)
- TAP1: (cell type enhanced, 6.1 nCPM)
- TAPBP: (cell type enhanced, 42.1 nCPM)
- TBC1D30: (cell type enhanced, 29.2 nCPM)
- TBC1D4: (cell type enhanced, 544.5 nCPM)
- TBC1D9B: (cell type enhanced, 30.5 nCPM)
- TCAF1 (TRPM8 channel associated factor 1): (cell type enhanced, 47.0 nCPM)
- TCAF2 (TRPM8 channel associated factor 2): (cell type enhanced, 6.4 nCPM)
- TCF19: (cell type enhanced, 6.2 nCPM)
- TEN1: (cell type enhanced, 6.7 nCPM)
- TESK2: (cell type enhanced, 22.8 nCPM)
- TFAP2B: (cell type enhanced, 107.6 nCPM)
- TFCP2L1: (cell type enhanced, 585.3 nCPM)
- THNSL1: (cell type enhanced, 5.2 nCPM)
- THSD7A: (cell type enhanced, 637.5 nCPM)
- THTPA: (cell type enhanced, 3.0 nCPM)
- TIGAR: (group enriched, 17.8 nCPM)
- TIGD5: (cell type enhanced, 2.8 nCPM)
- TIMM22: (cell type enhanced, 8.5 nCPM)
- TIMM23B: (cell type enhanced, 129.8 nCPM)
- TLCD2: (cell type enhanced, 3.1 nCPM)
- TMC4: (cell type enhanced, 51.2 nCPM)
- TMEM102: (cell type enhanced, 1.7 nCPM)
- TMEM169: (cell type enhanced, 16.2 nCPM)
- TMEM171: (cell type enhanced, 39.0 nCPM)
- TMEM207: (cell type enriched, 33.2 nCPM)
- TMEM217: (cell type enhanced, 7.8 nCPM)
- TMEM72: (cell type enhanced, 121.5 nCPM)
- TMT1A (thiol methyltransferase 1A): (cell type enhanced, 45.1 nCPM)
- TNFRSF14: (cell type enhanced, 15.1 nCPM)
- TNK1: (cell type enhanced, 2.9 nCPM)
- TNKS: (cell type enhanced, 209.0 nCPM)
- TOP3A: (cell type enhanced, 19.6 nCPM)
- TOPORS: (cell type enhanced, 19.6 nCPM)
- TPBG: (cell type enhanced, 12.0 nCPM)
- TPCN2 (two pore segment channel 2): (cell type enhanced, 16.5 nCPM)
- TPD52L2: (cell type enhanced, 27.9 nCPM)
- TPTE: (cell type enhanced, 2.8 nCPM)
- TPTEP2-CSNK1E (TPTEP2-CSNK1E readthrough): (cell type enhanced, 146.4 nCPM)
- TRABD2B: (cell type enhanced, 227.9 nCPM)
- TRHDE: (cell type enhanced, 190.1 nCPM)
- TRIM2 (tripartite motif containing 2): (cell type enhanced, 370.1 nCPM)
- TRIM26: (cell type enhanced, 52.3 nCPM)
- TRIM27: (cell type enhanced, 27.7 nCPM)
- TRIM73: (cell type enhanced, 21.6 nCPM)
- TSEN34 (tRNA splicing endonuclease subunit 34): (cell type enhanced, 6.5 nCPM)
- TUBB: (cell type enhanced, 27.7 nCPM)
- TUBGCP5: (cell type enhanced, 33.0 nCPM)
- UGT2B7 (UDP glucuronosyltransferase family 2 member B7): (cell type enhanced, 449.5 nCPM)
- UGT8: (cell type enhanced, 243.3 nCPM)
- UMAD1: (group enriched, 221.0 nCPM)
- UMOD: (cell type enriched, 1187.8 nCPM)
- UNCX: (cell type enhanced, 6.5 nCPM)
- UPP2: (cell type enhanced, 103.3 nCPM)
- USP49: (cell type enhanced, 36.0 nCPM)
- UTP14C: (group enriched, 12.0 nCPM)
- VARS2: (cell type enhanced, 11.3 nCPM)
- VASN: (cell type enhanced, 8.1 nCPM)
- VPS11: (cell type enhanced, 8.6 nCPM)
- VPS52: (cell type enhanced, 19.8 nCPM)
- VPS53 (VPS53 subunit of GARP complex): (cell type enhanced, 139.7 nCPM)
- VWA7: (cell type enhanced, 2.1 nCPM)
- VXN: (cell type enhanced, 13.4 nCPM)
- WASHC1: (cell type enhanced, 94.0 nCPM)
- WDFY1: (cell type enhanced, 49.5 nCPM)
- WDR27: (group enriched, 104.4 nCPM)
- WDR72 (WD repeat domain 72): (cell type enhanced, 258.6 nCPM)
- WDR91: (cell type enhanced, 59.8 nCPM)
- WHR1: (cell type enhanced, 11.1 nCPM)
- WNK4: (cell type enhanced, 107.7 nCPM)
- WWC2: (cell type enhanced, 359.5 nCPM)
- XKR9: (cell type enhanced, 9.8 nCPM)
- XNDC1N: (cell type enhanced, 80.7 nCPM)
- ZBTB22: (cell type enhanced, 2.6 nCPM)
- ZBTB4: (cell type enhanced, 56.9 nCPM)
- ZC3H11B: (group enriched, 8.7 nCPM)
- ZFTRAF1: (cell type enhanced, 23.8 nCPM)
- ZHX3: (cell type enhanced, 377.5 nCPM)
- ZKSCAN7: (cell type enhanced, 10.0 nCPM)
- ZNF197: (cell type enhanced, 33.6 nCPM)
- ZNF229: (cell type enhanced, 8.8 nCPM)
- ZNF251: (cell type enhanced, 66.7 nCPM)
- ZNF311: (cell type enhanced, 3.4 nCPM)
- ZNF345: (cell type enhanced, 45.6 nCPM)
- ZNF436: (cell type enhanced, 2.3 nCPM)
- ZNF486: (cell type enhanced, 38.0 nCPM)
- ZNF497 (zinc finger protein 497): (cell type enhanced, 6.6 nCPM)
- ZNF500: (cell type enhanced, 16.2 nCPM)
- ZNF502: (cell type enhanced, 6.2 nCPM)
- ZNF512: (group enriched, 42.9 nCPM)
- ZNF546: (cell type enhanced, 14.9 nCPM)
- ZNF618 (zinc finger protein 618): (cell type enhanced, 176.8 nCPM)
- ZNF619: (cell type enhanced, 3.2 nCPM)
- ZNF623: (cell type enhanced, 13.1 nCPM)
- ZNF69: (cell type enhanced, 113.2 nCPM)
- ZNF707: (cell type enhanced, 7.2 nCPM)
- ZNF71: (cell type enhanced, 4.9 nCPM)
- ZNF721: (cell type enhanced, 179.3 nCPM)
- ZNF727: (group enriched, 12.9 nCPM)
- ZNF773: (cell type enhanced, 3.6 nCPM)
- ZNF780B: (cell type enhanced, 89.9 nCPM)
- ZNF836: (cell type enhanced, 6.8 nCPM)
- ZNF844: (cell type enhanced, 32.0 nCPM)
- ZNF85: (cell type enhanced, 11.9 nCPM)
- ZNF852: (cell type enhanced, 6.8 nCPM)
- ZNF90: (cell type enhanced, 39.9 nCPM)
- ZNF98 (zinc finger protein 98): (cell type enhanced, 74.6 nCPM)
- ZNHIT3: (cell type enhanced, 9.0 nCPM)
- ZNRF3: (cell type enhanced, 400.2 nCPM)
- ZSWIM4 (zinc finger SWIM-type containing 4): (cell type enhanced, 20.2 nCPM)
